base conversion or substitution editing
Danio rerio, Gene Ontology annotations

Any base modification or substitution events that result in alterations in the coding potential or structural properties of RNAs as a result of changes in the base-pairing properties of the modified ribonucleoside(s).

Identifier: GO:0016553
Synonyms: base conversion/substitution editing
Parent terms: is a RNA modification
Child terms with annotated genes: adenosine to inosine editing (5); cytidine to uridine editing (1)
Aspect: biological process
Evidence codes: ISS sequence or structural similarity

Genes annotated directly (1):
- adarb1a (adenosine deaminase RNA specific B1a): involved in, ISS PMID:12459255

Further genes annotated to more specific terms (5):
a1cf, adad2, adar, adarb2, adat2
